Set: TG(15:0/20:4(5Z,8Z,11Z,14Z)/18:1(11Z))
Species: Homo sapiens
Database: Harmonizome dataset HMDB Metabolites of Enzymes
Link: http://www.hmdb.ca/metabolites/HMDB43519
Set type: metabolite
Association: protein-metabolite associations by manual literature curation
Measurement: association by literature curation

Genes (34):
- APOA1 (apolipoprotein A1)
- APOA4 (apolipoprotein A4)
- APOA5 (apolipoprotein A5)
- APOB (apolipoprotein B)
- APOC3 (apolipoprotein C3)
- APOE (apolipoprotein E)
- CD36 (CD36 molecule (CD36 blood group))
- CEL (carboxyl ester lipase)
- CES1 (carboxylesterase 1)
- CETP (cholesteryl ester transfer protein)
- CPT1A (carnitine palmitoyltransferase 1A)
- CPT1B (carnitine palmitoyltransferase 1B)
- CPT2 (carnitine palmitoyltransferase 2)
- DGAT1 (diacylglycerol O-acyltransferase 1)
- DGAT2 (diacylglycerol O-acyltransferase 2)
- LIPA (lipase A, lysosomal acid type)
- LIPC (lipase C, hepatic type)
- LIPE (lipase E, hormone sensitive type)
- LIPF (lipase F, gastric type)
- LIPG (lipase G, endothelial type)
- LPL (lipoprotein lipase)
- MGLL (monoglyceride lipase)
- MOGAT1 (monoacylglycerol O-acyltransferase 1)
- MOGAT2 (monoacylglycerol O-acyltransferase 2)
- MOGAT3 (monoacylglycerol O-acyltransferase 3)
- MTTP (microsomal triglyceride transfer protein)
- P4HB (prolyl 4-hydroxylase subunit beta)
- PLB1 (phospholipase B1)
- PNLIP (pancreatic lipase)
- PNLIPRP1 (pancreatic lipase related protein 1)
- PNLIPRP2 (pancreatic lipase related protein 2 (gene/pseudogene))
- PNPLA3 (patatin like domain 3, 1-acylglycerol-3-phosphate O-acyltransferase)
- PNPLA4 (patatin like domain 4, phospholipase and triacylglycerol lipase)
- SLC27A1 (solute carrier family 27 member 1)
